# ZNF292 (zinc finger protein 292)

Organism: Homo sapiens
Source: ChEA3 tissue library, adipose
Content: genes co-expressed with the factor in samples of this tissue

Co-expressed genes (300):
XRN1, BLTP1, CLASP2, CHD9, DDHD1, BDP1, VPS13C, BRWD1, RIF1, AKAP9, MKLN1, BRAF, LYST, ELK4, KANSL1L, SCAF11, ZNF264, PHF3, PLEKHA5, ZNF451, ATF7IP, SHPRH, BRWD3, NPAT, PCM1,
CFAP69, PHC3, NF1, SETX, VPS13A, LPP, ZNF708, INO80D, CAPS2, SMG1, MDM4, USF3, BRD10, AKAP11, KDM5A, RBMS3, UBR5, ATAD2B, PRDM5, FRYL, TUT4, BAZ2B, MON2, ALPK1, CPLANE1,
HELZ, ZNF621, USP34, ZBTB37, CEP350, CRYBG3, KMT2C, MED13, NRDE2, AGO3, NSD3, GOLGB1, SMAD2, ALMS1, ATG2B, ZNF280D, FCRL5, FMO5, ARHGAP5, ASH1L, B4GALNT2, UTRN, MCM9, MAML2, ZNF471,
ZNF429, TOGARAM1, VCPIP1, EFHC1, RSF1, RABGAP1L, TIGD1, MAP3K2, DICER1, ANKRD12, ELF2, ZNF236, USP45, PIKFYVE, ATRX, ZNF780B, DDX6, N4BP2L2, ABCA6, NIPBL, MYCBP2, MLH3, QSER1, CHD6, GOLGA4,
CLOCK, ZNF141, TASOR, HIPK3, ADAM32, JMJD1C, GPR155, BOD1L1, FBXO15, ZNF347, ZNF780A, TRPM7, HERC1, DGKH, LATS1, PUS7L, SCAPER, SPG11, RP11-749H20.3, GCSAML, CCDC169, LHFPL5, CCDC171, KIAA0825, MAK,
ICE1, DIAPH2, CSPP1, UBN2, AVL9, DMXL1, MPV17L, ANKRD36B, VPS13D, TRAF6, USP9X, KDM4C, ZBTB10, SLFN12L, MED13L, ZNF207, NFAT5, PGBD2, ERVW-1, SCAI, ATM, ZNF587, ZNF611, YAF2, PPIP5K2,
ZNF782, ZBTB44, ERCC6L2, APLF, ZNF800, SLC30A4, ZNF493, FBXL2, FGD4, PHF20L1, CFL1P1, CTD-2554C21.2, TRIP12, TPR, TRDMT1, TRAPPC3L, ZNF431, RELCH, CREBRF, TTC21B, KMT2A, ZNF507, PCNX1, SPICE1, ZNF91,
NBPF19, UBR3, ANKRD26, ARFGEF1, TRIP11, WDFY3, CCDC30, EEA1, CFLAR, ASB4, GCC2, ZEB2, MBD5, GIGYF2, POTEC, BMPR2, RP11-386I23.1, RP11-484L7.2, RP11-646I6.3, MACF1, TECRL, ZSCAN30, BIRC6, CEP162, TCAF2,
EFCAB13, EPPIN, TMEM106B, RP11-536C10.3, DZIP3, SLK, SYNE2, VPS13B, POLK, TPH2, CHP2, SOX5, SCLT1, POU2F1, ZDBF2, RELL1, PIAS1, SPATA6L, AHCTF1, CCDC186, GAB1, PFN1P2, ITSN2, TYW5, MCPH1,
ALG11, PIK3C2A, RP11-9J18.1, SENP6, TEX35, DMD, KLHL24, ZNF480, RB1CC1, KIF1B, DST, WDFY2, SERPINA10, RANBP2, CDK13, CCSER1, RAPGEF6, CYP46A1, AL354822.1, HOOK3, NFIB, PBRM1, XRCC2, SBNO1, NOTCH2NLA,
ZNF107, SECISBP2, FNDC3B, ZNF587B, ZNF626, IGFL4, LRP6, SEC24B, EFCAB5, ZNF814, RP11-454F8.2, RP1-76C18.1, ZNF808, ZC3H12C, SCAF8, NR2C2, CENPC, ANGEL2, NFX1, RNF213, SPEF2, LOC100421166, RP11-15J10.8, ZNF776, N4BP2,
KDM7A, RP11-274B21.1, GALR1, CDC42BPA, TSPAN19, KMT2E, CCDC66, EYS, PLCB1, STK3, TBL1XR1, THAP6, SSBP2, ZNF407, ZNF737, LRIG2, CCDC144A, SNTB2, CWF19L2, CYB5R4, TRMT10B, FAM117B, TMED8, OPRM1, RALGAPA1
